Organism: Homo sapiens
Source: miEAA, miRTarBase mature

microRNAs (15):
hsa-let-7b-5p, hsa-miR-18a-5p, hsa-miR-18b-5p, hsa-miR-196a-5p, hsa-miR-196b-5p, hsa-miR-218-5p, hsa-miR-300, hsa-miR-3606-5p, hsa-miR-381-3p, hsa-miR-3907, hsa-miR-3934-3p, hsa-miR-4735-3p, hsa-miR-493-3p, hsa-miR-6073, hsa-miR-624-3p

microRNA set: SP100
